# GOBP_FERTILIZATION

Organism: Mus musculus
Source: MSigDB 2026.2.Mm, GO biological process

fertilization

Members (264):
4930451I11Rik Aaas Abhd2 Acr Acrbp Actl7a Actl9 Adam18 Adam1a Adam1b Adam2 Adam24 Adam3 Adam32 Adam5 Adcy3 Aldoa Antxr2 Ap3b1 Apob Ar Arsa Ash1l Astl Atp1a4
Atp8b3 Axdnd1 B4galt1 Bax Bbof1 Bbs1 Bcl2l1 C2cd6 Cacna1h Camk2b Cast Catsper1 Catsper2 Ccdc136 Ccdc146 Ccdc159 Ccdc183 Ccdc188 Ccdc28a Ccdc87 Ccno Cct2 Cct3 Cct4 Cct5
Cct6a Cct7 Cct8 Cd9 Cecr2 Cep112 Cep70 Cep78 Cfap119 Cfap206 Cfap52 Cfap57 Cfap69 Cfap70 CK137956 Clgn Clic4 Clpsl2 Cntln Col6a1 Crisp4 Crkl Cwf19l2 Cylc1 Cylc2
Dcaf8 Dcst1 Dcst2 Dkkl1 Drc1 Duox2 Ehmt2 Eqtn Fam170a Fam170b Fance Fancl Fbxo24 Fer1l5 Fetub Fndc3a Foxl2 Frey1 Fsip1 Garin1b Garin2 Garin3 Garin4 Garin5a Garin5b
Glipr1l1 Glra1 Glrb Gm773 Gmnc Gnpda1 Gpx5 H1f6 Hexb Hoxa10 Hoxa11 Hoxa9 Hoxd10 Hoxd11 Hoxd9 Hps1 Hspa1b Hspa1l Hvcn1 Hyal3 Hyal5 Iftap Insl6 Ints13 Iqcf1
Iqch Iqcn Itgav Itpr1 Izumo1 Izumo1r Kcnu1 Kctd19 Kdm5b Klhl10 Klk14 Kmt2c Lcn6 Leat1 Lhfpl2 Llcfc1 Lrrc46 Lrriq1 Ly6k Lypd4 Lyzl4 Lyzl6 Mael Map7 Mcidas
Meiob Mfsd6l Myh9 Nectin2 Nectin3 Nell2 Nlrp5 Npm2 Npr2 Nr2f2 Odad3 Ooep Ovch2 Ovgp1 Park7 Pcsk4 Pikfyve Pithd1 Pkdrej Pla2g10 Plat Plb1 Plcb1 Plcd4 Plcz1
Pmis2 Poc1b Ppp3cc Ppp3r2 Prdm14 Prdm9 Prnd Prss37 Prss55 Rab3a Rabl2 Rad21l Rec8 Rimbp3 Rims1 Rnase10 Sec23ip Semg1 Slc22a16 Slirp Slx Slxl1 Smad4 Smcp Snu13
Spa17 Spaca3 Spaca4 Spaca5 Spaca6 Spaca7 Spam1 Spata22 Spata33 Spata46 Spesp1 Spink1 Spink13 Spink2 Sppl2c Sptbn4 Stx2 Stxbp1 Sycp2 Syt6 Syt8 T Tarbp2 Tcp1 Tdrd12
Tdrd9 Tdrkh Tex101 Tex11 Tex15 Tex46 Tmem81 Tmem95 Tmprss12 Tnp2 Tpst2 Trim36 Trpc2 Trpc3 Trpc6 Trpc7 Tssk4 Tsx Ttll5 Ubap2l Ube2q1 Ube3a Umodl1 Unc13b Vdac2
Wbp2nl Wdr48 Wdr54 Wee2 Wt1 Ybx3 Zan Zfx Zp1 Zp2 Zp3 Zp3r Zpbp Zpbp2

Exact source: GO:0009566
